Phenotype: lowered ear position
Species: Mus musculus
Database: Mouse Genome Informatics, Mammalian Phenotype annotations of single-gene genotypes
Description: outer ears are situated below the normal location often giving the perception of protruding from the head
Identifier: MP:0000024
Synonyms: low set ears; low-set ears; lowset ears
Parent terms: is a abnormal ear position

Genes whose perturbation gives this phenotype (29):
- b2b2153.2Clo: b2b2153.2Clo/b2b2153.2Clo
- b2b2153Clo: b2b2153Clo/b2b2153Clo
- b2b2696.2Clo: b2b2696.2Clo/b2b2696.2Clo
- b2b2738Clo: b2b2738Clo/b2b2738Clo
- b2b2815Clo: b2b2815Clo/b2b2815Clo
- b2b2966Clo: b2b2966Clo/b2b2966Clo
- Bmp5 (bone morphogenetic protein 5): Bmp5<cfe-se7J>/Bmp5<cfe-se7J>
- Ednra (endothelin receptor type A): Ednra<m1Mhda>/Ednra<m1Mhda> PMID:27671791
- Fgfr1 (fibroblast growth factor receptor 1): Fgfr1<Hspy>/Fgfr1<+> PMID:15630379; Fgfr1<Eask>/Fgfr1<+>
- Foxh1 (forkhead box H1): Foxh1<b2b2662Clo>/Foxh1<b2b2662Clo>
- Hfm (hemifacial microsomia-associated locus): Hfm/Hfm<+> PMID:2031565
- Hic1 (hypermethylated in cancer 1): Hic1<tm1Sbb>/Hic1<tm1Sbb> PMID:10655551
- Hmx1 (H6 homeobox 1): Hmx1<dmbo>/Hmx1<dmbo> PMID:16024820; Hmx1<mpe>/Hmx1<mpe> PMID:19379485
- Htt (huntingtin): Htt<tm7Mem>/Htt<tm7Mem> PMID:9398841
- Lama5 (laminin, alpha 5): Lama5<b2b2966.1Clo>/Lama5<b2b2966.1Clo>
- malf: malf/malf
- Ncoa3 (nuclear receptor coactivator 3): Ncoa3<tm1Rsd>/Ncoa3<tm1Rsd> PMID:11087842
- Ndst1 (N-deacetylase/N-sulfotransferase (heparan glucosaminyl) 1): Ndst1<b2b2230Clo>/Ndst1<b2b2230Clo>
- Pax6 (paired box 6): Pax6<Sey-H>/Pax6<+> PMID:3794606
- Prrx1 (paired related homeobox 1): Prrx1<tm1Tex>/Prrx1<tm1Tex> PMID:7758948
- Ptcra (pre T cell antigen receptor alpha): pta/pta PMID:15548583
- Tbx1 (T-box 1): Tbx1<tm1Pa>/Tbx1<tm1Pa> PMID:11242110
- Tcf15 (transcription factor 15): Tcf15<tm1Eno>/Tcf15<tm1Eno> PMID:8955271
- Tcof1 (treacle ribosome biogenesis factor 1): Tcof1<tm1Mjd>/Tcof1<+> PMID:10888597
- Twist2 (twist basic helix-loop-helix transcription factor 2): Twist2<tm1(cre)Dor>/Twist2<tm1(cre)Dor> PMID:20691403
- Twsg1 (twisted gastrulation BMP signaling modulator 1): Twsg1<tm1.1Mboc>/Twsg1<tm1.1Mboc> PMID:16289463
- Ufde: Ufde/Ufde<+>
- Vng (van gogh): Vng/Vng<+> PMID:10932191
- Zic3 (zinc finger protein of the cerebellum 3): Zic3<tm1Jwb>/Zic3<tm1Jwb> PMID:17127413; Zic3<tm1Jwb>/Y PMID:17127413
